initiator methionyl aminopeptidase activity
Xenopus tropicalis, Gene Ontology annotations

Catalysis of the release of N-terminal initiator methionine from peptides.

Identifier: GO:0004239
Parent terms: is a aminopeptidase activity
Aspect: molecular function
Evidence codes: IEA electronic annotation; ISS sequence or structural similarity

Genes annotated directly (4):
- actmap (actin maturation protease): enables, ISS
- metap1 (methionyl aminopeptidase 1): enables, IEA
- metap1d (methionyl aminopeptidase type 1D (mitochondrial)): enables, IEA
- metap2 (methionyl aminopeptidase 2): enables, IEA
